# Progressive supranuclear palsy

Organism: Homo sapiens
Source: DisGeNET, all sources
Class: Disease or Syndrome

Score 0.3 or more (6):
MAPT, STX6, MOBP, EIF2AK3, SRSF2, TRA2B

Score 0.1 to 0.3 (18):
- SLCO1A2 (solute carrier organic anion transporter family member 1A2)
- SP1 (Sp1 transcription factor)
- TRIM11 (tripartite motif containing 11)
- APOE (apolipoprotein E)
- RUNX2 (RUNX family transcription factor 2)
- CD8B (CD8 subunit beta)
- IRF4 (interferon regulatory factor 4)
- MSMB (microseminoprotein beta)
- PIK3C2G (phosphatidylinositol-4-phosphate 3-kinase catalytic subunit type 2 gamma)
- PSPN (persephin)
- PSPH (phosphoserine phosphatase)
- REG1A (regenerating family member 1 alpha)
- SNCA (synuclein alpha)
- STXBP3 (syntaxin binding protein 3)
- TPO (thyroid peroxidase)
- RIDA (reactive intermediate imine deaminase A)
- ASAP1 (ArfGAP with SH3 domain, ankyrin repeat and PH domain 1)
- BPIFA2 (BPI fold containing family A member 2)

Score below 0.1, mostly text-mined (152):
SLC6A3, TARDBP, LRRK2, NEFL, SOD1, CIT, C9orf72, CSF2, DCTN1, GRN, LAMC2, MAOB, PRKN, UBB, SMUG1, STH, APP, CRHR1, CST3, GFAP, NPC1, ATXN2, TGM2, TH, TYMS,
PYCARD, SLC25A38, IGLON5, NAT1, NAT2, AP2A2, ANXA6, KLK3, BDNF, BNIP1, BRCA1, CASP3, CBS, CDK5, CHI3L1, CLU, CRP, CTSS, CYP2D6, ACE, DLX1, EGFR, ERBB4, FMR1, MTOR,
FUS, GABPA, GABRG2, GBA1, OPN1MW, GGT1, GLDC, GSTM1, NRG1, HSPA4, DNAJB1, IFNG, IGF1, IGFALS, IL2, IL6, IRS1, MUSK, NFE2L2, NGF, NOS1, NSF, NR4A2, PAEP, PAFAH1B1,
PDK1, PIN1, PLAG1, PLCG2, PLXNA2, PTPA, PRNP, PROS1, PSEN1, PSEN2, PTEN, PTPRC, RAPSN, ROCK1, ATXN8OS, MAP2K4, SPOCK1, SPP1, TCOF1, TGFB1, TGM1, TNF, TP53BP1, TPI1, VEGFA,
YWHAE, CXCR4, PICALM, BSN, MAP3K14, MAP4K4, ROCK2, NPEPPS, SNCAIP, SCRN1, NPC2, OGA, RAB35, DUSP10, UNC13A, SETX, SF3B1, LMOD1, CSDC2, TBK1, PSAT1, MINK1, RMDN1, PPME1, LCMT1,
TREM2, TMEM106B, TET2, LRRC37A4P, RMDN3, PSPC1, SYBU, CTNNBL1, FLAD1, UBASH3B, SPECC1, FOXP2, RMDN2, ASXL1, DNAJB1P1, MCIDAS, MIR132, MIR518E, GGTLC5P, GGTLC3, GGT2P, OPN1MW2, GGTLC4P, NF1P1, ARL17B,
OPN1MW3, ATXN2-AS

UMLS: C0038868
